Zea mays: curated Gene Ontology annotations (part 2 of 4)
Source: UniProt-GOA
Evidence codes: EXP inferred from experiment; IC inferred by curator; IDA direct assay; IEP expression pattern; IGI genetic interaction; IMP mutant phenotype; IPI physical interaction; ISS sequence or structural similarity; NAS non-traceable author statement; ND no data; RCA reviewed computational analysis; TAS traceable author statement

magnesium ion binding (molecular function, GO:0000287)
- TPS7 (Tau-cadinol synthase): enables, IDA PMID:27421723
- TPS2: enables, ISS
- TPS3 (Probable terpene synthase 3, chloroplastic): enables, ISS

malate dehydrogenase (decarboxylating) (NADP+) activity (molecular function, GO:0004473)
- MOD1 (NADP-dependent malic enzyme, chloroplastic): enables, EXP PMID:31235877

malate dehydrogenase activity (molecular function, GO:0016615)
- B4FRJ1 (Malate dehydrogenase): enables, IDA PMID:21889053

manganese ion binding (molecular function, GO:0030145)
- Q7SIC9: enables, TAS PMID:12913150
- SODA.4 (Superoxide dismutase [Mn] 3.1, mitochondrial): enables, TAS PMID:12232316

mannosidase activity (molecular function, GO:0015923)
- GLU1: enables, IDA PMID:10099619

methionine adenosyltransferase activity (molecular function, GO:0004478)
- METK (Probable S-adenosylmethionine synthase): enables, ISS

microtubule binding (molecular function, GO:0008017)
- B4FGS2 (SKA complex subunit 1 homolog): enables, ISS

molecular_function (molecular function, GO:0003674)
- P82868 (Putative 60 kDa spermidine-binding protein): enables, ND
- P82867 (Putative 18 kDa spermidine-binding protein): enables, ND

molybdenum ion binding (molecular function, GO:0030151)
- P49102: enables, ISS

molybdopterin cofactor binding (molecular function, GO:0043546)
- AO1: enables, IDA PMID:12226218
- AO2: enables, ISS

molybdopterin synthase activity (molecular function, GO:0030366)
- VP15 (Molybdopterin synthase sulfur carrier subunit): contributes to, ISS

myrcene synthase activity (molecular function, GO:0050551)
- TPS26: enables, EXP PMID:18218975
- TPS11: enables, EXP PMID:18524777
- TPS6: enables, EXP PMID:18524777

nitrate reductase (NADH) activity (molecular function, GO:0009703)
- NNR1: enables, IDA PMID:2189408; enables, IMP PMID:8188655

nucleoside diphosphate kinase activity (molecular function, GO:0004550)
- ndpk1 (Nucleoside diphosphate kinase 1): enables, IDA PMID:25679041

nutrient reservoir activity (molecular function, GO:0045735)
- CRT1 (Calreticulin): enables, TAS PMID:17882422

oxidoreductase activity (molecular function, GO:0016491)
- gor1: enables, TAS PMID:12223775
- Hm1: enables, IDA PMID:16668492
- Hm2: enables, ISS

oxidoreductase activity, acting on NAD(P)H, heme protein as acceptor (molecular function, GO:0016653)
- Q41736: enables, IDA PMID:11724563; enables, IDA PMID:10889253
- L-FNRI: enables, IDA PMID:10889253

oxidoreductase activity, acting on paired donors, with incorporation or reduction of molecular oxygen, NAD(P)H as one donor, and incorporation of one atom of oxygen (molecular function, GO:0016709)
- CYP71Z16 (Dolabradiene monooxygenase): enables, IDA PMID:29475898
- CYP71Z18 (Zealexin A1 synthase): enables, IDA PMID:26471326

peptidyl-prolyl cis-trans isomerase activity (molecular function, GO:0003755)
- Q10724: enables, IDA PMID:8645184
- CYP: enables, IDA PMID:8645184

peroxidase activity (molecular function, GO:0004601)
- PER1 (1-Cys peroxiredoxin PER1): enables, IMP PMID:18944174

phenylalanine ammonia-lyase activity (molecular function, GO:0045548)
- PAL1 (Phenylalanine/tyrosine ammonia-lyase): enables, IDA PMID:9008393

phosphate ion binding (molecular function, GO:0042301)
- GAPC2: enables, TAS PMID:9037163
- gpc4: enables, TAS PMID:9037163
- GAPC1: enables, TAS PMID:9037163
- GAPC3: enables, TAS PMID:9037163

phosphatidic acid binding (molecular function, GO:0070300)
- DHN1: enables, IDA PMID:12529538

phosphatidylglycerol binding (molecular function, GO:1901611)
- DHN1: enables, IDA PMID:12529538

phosphatidylinositol binding (molecular function, GO:0035091)
- DHN1: enables, IDA PMID:12529538

phosphatidylinositol-4,5-bisphosphate binding (molecular function, GO:0005546)
- PRO1: enables, TAS PMID:10760246
- PRO5: enables, TAS PMID:10760246

phosphatidylserine binding (molecular function, GO:0001786)
- DHN1: enables, IDA PMID:12529538

phosphoenolpyruvate carboxylase activity (molecular function, GO:0008964)
- PEP1 (Phosphoenolpyruvate carboxylase 1): enables, IDA PMID:20600561

phosphoethanolamine N-methyltransferase activity (molecular function, GO:0000234)
- PEAMT1 (Phosphoethanolamine N-methyltransferase 1): enables, ISS

phosphoglucomutase activity (molecular function, GO:0004614)
- P93805 (Phosphoglucomutase, cytoplasmic 2): enables, ISS
- P93804 (Phosphoglucomutase, cytoplasmic 1): enables, IDA PMID:9662542

phosphorelay response regulator activity (molecular function, GO:0000156)
- ZmRR8 (Two-component response regulator): enables, IDA PMID:12856940
- Q9ZQW0 (Response regulatory domain-containing protein): enables, IDA PMID:12856940; enables, IDA PMID:10608665
- ZmRR4 (Two-component response regulator ORR4): enables, IDA PMID:12856940
- ZmRR2 (Response regulatory domain-containing protein): enables, IDA PMID:10608665
- ZmRR9 (Two-component response regulator): enables, IDA PMID:12856940

phytoene dehydrogenase activity (molecular function, GO:0016166)
- PDS1: enables, ISS

polyamine oxidase activity (molecular function, GO:0046592)
- MPAO1: enables, IDA PMID:16331971

proline-rich region binding (molecular function, GO:0070064)
- PRO4: enables, IDA PMID:9634586; enables, IMP PMID:9634586
- PRO2: enables, IDA PMID:9581573
- PRO3: enables, IDA PMID:9581573
- PRO1: enables, IDA PMID:9634586
- PRO5: enables, IMP PMID:11485551

protein binding (molecular function, GO:0005515)
- CAT1: enables, IPI with UniProtKB:P12365 PMID:17314079; enables, IPI with UniProtKB:P18122 PMID:17314079; enables, IPI with UniProtKB:P12365 PMID:11903976
- ZmRR8: enables, IPI with UniProtKB:Q9ST01 PMID:12856940; enables, IPI with UniProtKB:Q9SLX1 PMID:12856940; enables, IPI with UniProtKB:Q8LNY9 PMID:12856940
- RS2 (Protein rough sheath 2): enables, IPI with UniProtKB:Q32SG3 PMID:16243907; enables, IPI with UniProtKB:Q32SG4 PMID:16243907; enables, IPI with UniProtKB:Q32SG5 PMID:16243907
- LC (Anthocyanin regulatory Lc protein): enables, IPI with UniProtKB:A6YRS1 PMID:17940002
- Q9ZQW0: enables, IPI with UniProtKB:Q9ST01 PMID:12856940; enables, IPI with UniProtKB:Q9SLX1 PMID:12856940; enables, IPI with UniProtKB:Q8LNY9 PMID:12856940
- WTF1: enables, IPI with UniProtKB:A6YSL1 PMID:19251672; enables, IPI with UniProtKB:Q84N48 PMID:19251672; enables, IPI with UniProtKB:Q84N49 PMID:19251672
- PIP1-1 (Aquaporin PIP1-1): enables, IPI with UniProtKB:Q84RL7 PMID:17636130; enables, IPI with UniProtKB:Q9XF58 PMID:17636130
- ZmHP3 (Histidine-containing phosphotransfer protein): enables, IPI with UniProtKB:Q9ZQW0 PMID:12856940; enables, IPI with UniProtKB:Q9AV93 PMID:12856940; enables, IPI with UniProtKB:Q94LW1 PMID:12856940
- KN-1: enables, IPI with UniProtKB:A0A1S3X835 PMID:17965274
- O80413 (Mitochondrial phosphate transporter): enables, IPI with UniProtKB:F4KCL7 PMID:17981999; enables, IPI with UniProtKB:O64471 PMID:17981999; enables, IPI with UniProtKB:P82805 PMID:17981999
- GRF1: enables, IPI with UniProtKB:A5HEH4 PMID:24854713; enables, TAS PMID:7846163
- CAF1 (CRS2-associated factor 1, chloroplastic): enables, IPI with UniProtKB:B6TTV8 PMID:19251672
- CAT2: enables, IPI with UniProtKB:P18122 PMID:17314079; enables, IPI with UniProtKB:P12365 PMID:17314079; enables, IPI with UniProtKB:P18122 PMID:11903976
- BA1 (BHLH domain-containing protein): enables, IPI with UniProtKB:A6MW92 (occurs in nucleus) PMID:18466309
- GRF10 (GRF-interacting factor 10): enables, IPI with UniProtKB:A5HEH4 PMID:29437990; enables, IPI with UniProtKB:A5HEH4 PMID:24854713
- GRF2: enables, TAS PMID:7846163
- GIF1 (GRF-interacting factor 1): enables, IPI with UniProtKB:A5HEG9 PMID:29437990; enables, IPI with UniProtKB:A0A060D764 PMID:24854713; enables, IPI with UniProtKB:A5HEG9 PMID:24854713
- CAF2 (CRS2-associated factor 2, chloroplastic): enables, IPI with UniProtKB:A7UDM2 PMID:19251672; enables, IPI with UniProtKB:B6TTV8 PMID:19251672
- ZmHP2: enables, IPI with UniProtKB:Q9ZQW0 PMID:12856940; enables, IPI with UniProtKB:Q9AV93 PMID:12856940; enables, IPI with UniProtKB:Q94LW1 PMID:12856940
- WAK17 (Wall-associated receptor kinase 17): enables, IPI with UniProtKB:A0A1D6E0S8-2 PMID:36577386; enables, IPI with UniProtKB:A0A1D6F5N5 PMID:36577386; enables, IPI with UniProtKB:I1RAQ3 PMID:36577386
- KAPP (protein-serine/threonine phosphatase): enables, IPI with UniProtKB:O49974 PMID:9263453
- PIP1-6 (Aquaporin PIP1-6): enables, IPI with UniProtKB:Q84RL7 PMID:17636130
- PIP1-2 (Aquaporin PIP1-2): enables, IPI with UniProtKB:Q84RL7 PMID:17636130
- ZmRR9: enables, IPI with UniProtKB:Q9ST01 PMID:12856940; enables, IPI with UniProtKB:Q9SLX1 PMID:12856940; enables, IPI with UniProtKB:Q8LNY9 PMID:12856940
- Q41736: enables, IPI with UniProtKB:P27787 PMID:10889253; enables, IPI with UniProtKB:P27788 PMID:10889253
- BAK6 (Disease resistance protein BAK6): enables, IPI with UniProtKB:I1REI8 PMID:36577386; enables, IPI with UniProtKB:A0A1D6E0S8-2 PMID:36577386; enables, IPI with UniProtKB:I1RAQ3 PMID:36577386
- rif1 (ENT domain-containing protein): enables, IPI with UniProtKB:P13526 PMID:17940002
- PIP2-1 (Aquaporin PIP2-1): enables, IPI with UniProtKB:Q41870 PMID:17636130; enables, IPI with UniProtKB:Q9ATN0 PMID:17636130; enables, IPI with UniProtKB:Q9XF59 PMID:17636130
- FDX2 (Ferredoxin-2, chloroplastic): enables, IPI with UniProtKB:Q8JNK2 PMID:18632977
- FDX5 (Ferredoxin): enables, IPI with UniProtKB:Q8JNK2 PMID:18632977
- PIP2-5 (Aquaporin PIP2-5): enables, IPI with UniProtKB:Q41870 PMID:17636130
- KIK1 (Receptor-like serine/threonine-protein kinase): enables, IPI with UniProtKB:P46014 PMID:10393905; enables, IPI with UniProtKB:O49973 PMID:9263453
- ZmRR10 (Two-component response regulator): enables, IPI with UniProtKB:Q9ST01 PMID:12856940; enables, IPI with UniProtKB:Q9SLX1 PMID:12856940; enables, IPI with UniProtKB:Q8LNY9 PMID:12856940
- FDX1: enables, IPI with UniProtKB:Q9SLP6 PMID:10889253; enables, IPI with UniProtKB:Q41736 PMID:10889253
- L-FNRI: enables, IPI with UniProtKB:P27787 PMID:10889253; enables, IPI with UniProtKB:P27788 PMID:10889253
- Q32SG5 (Protein RIK): enables, IPI with UniProtKB:Q9S7B2 PMID:16243907
- LBD6 (LOB domain-containing protein 6): enables, IPI with UniProtKB:Q9S7B2 PMID:16243907
- RNC1: enables, IPI with UniProtKB:B6TTV8 PMID:19251672
- ZmHP1: enables, IPI with UniProtKB:Q9ZQW0 PMID:12856940; enables, IPI with UniProtKB:Q9AV93 PMID:12856940; enables, IPI with UniProtKB:Q94LW1 PMID:12856940
- CAT3: enables, IPI with UniProtKB:P18123 PMID:17314079
- Q32SG4 (Protein WRKY1): enables, IPI with UniProtKB:Q9S7B2 PMID:16243907
- CFM2 (CRM-domain containing factor CFM3, chloroplastic/mitochondrial): enables, IPI with UniProtKB:Q84N48 PMID:19251672
- bif2 (non-specific serine/threonine protein kinase): enables, IPI with UniProtKB:Q5MP56 (occurs in nucleus) PMID:18466309
- Q32SG6 (Protein HIRA): enables, IPI with UniProtKB:Q9S7B2 PMID:16243907
- FDX3: enables, IPI with UniProtKB:Q9SLP6 PMID:10889253; enables, IPI with UniProtKB:Q41736 PMID:10889253

protein folding chaperone (molecular function, GO:0044183)
- BSD2 (Protein BUNDLE SHEATH DEFECTIVE 2, chloroplastic): enables, IMP PMID:12239405; enables, IMP PMID:10330470

protein heterodimerization activity (molecular function, GO:0046982)
- gst7: enables, IDA PMID:10527424
- GST5: enables, IDA PMID:10527424
- gst6: enables, IDA PMID:10527424

protein histidine kinase activity (molecular function, GO:0004673)
- ZmHK3a: enables, RCA PMID:15064375
- ZmHK1: enables, RCA PMID:15064375
- ZmHK2: enables, RCA PMID:15064375
- ZmHK3b (histidine kinase): enables, RCA PMID:15064375

protein homodimerization activity (molecular function, GO:0042803)
- KN-1: enables, ISS
- AMADH2: enables, ISS PMID:23408433
- SMH5: enables, ISS
- SMH3: enables, ISS
- SMH6: enables, ISS
- AMADH1B: enables, ISS PMID:23408433
- GST4: enables, IDA PMID:8278534
- SMH2: enables, ISS
- gst3a: enables, IDA PMID:10527424
- gst7: enables, IDA PMID:10527424
- SMH4: enables, ISS
- CR4 (Putative receptor protein kinase CRINKLY4): enables, IDA PMID:18539132
- CM1 (Chorismate mutase 1, chloroplastic): enables, IPI with UniProtKB:B4FNK8 PMID:21976020
- gst3b: enables, IDA PMID:10527424
- GST5: enables, IDA PMID:10527424
- gst6: enables, IDA PMID:10527424
- AMADH1A: enables, IDA PMID:23408433
- SMH1: enables, ISS
- CM2: enables, IPI with UniProtKB:B4FUP5 PMID:21976020

protein kinase C inhibitor activity (molecular function, GO:0008426)
- GRF2: enables, RCA PMID:7846163
- GRF1: enables, RCA PMID:7846163

protein kinase activity (molecular function, GO:0004672)
- B6TGM8 (non-specific serine/threonine protein kinase): enables, IMP PMID:23469147

protein serine kinase activity (molecular function, GO:0106310)
- WAK17: enables, ISS

protein-containing complex binding (molecular function, GO:0044877)
- RPP1A (Large ribosomal subunit protein P1): enables, IDA PMID:9276949
- GRF2: enables, IDA PMID:7846163
- RPP2B (Large ribosomal subunit protein P2B): enables, IDA PMID:9276949
- RPP2A (Large ribosomal subunit protein P2A): enables, IDA PMID:9276949
- RPP3A (Large ribosomal subunit protein P3): enables, IDA PMID:9276949
- GBF1 (BZIP domain-containing protein): enables, IDA PMID:7846163
- RP-P0 (Large ribosomal subunit protein uL10): enables, IDA PMID:9276949
- GRF1: enables, IDA PMID:7846163

protein-disulfide reductase [NAD(P)H] activity (molecular function, GO:0047134)
- PSA2 (Protein PHOTOSYSTEM I ASSEMBLY 2, chloroplastic): enables, IDA PMID:25228689

protein-folding chaperone binding (molecular function, GO:0051087)
- ATPA (ATP synthase subunit alpha, mitochondrial): enables, IPI with UniProtKB:P29185 PMID:1973526

protein-lysine-acetyltransferase activity (molecular function, GO:0061733)
- HAT1 (Histone acetyltransferase type B catalytic subunit): enables, ISS

proton motive force dependent protein transmembrane transporter activity (molecular function, GO:0009977)
- TATA (Sec-independent protein translocase protein TATA, chloroplastic): enables, IMP PMID:10525534
- TATB (Sec-independent protein translocase protein TATB, chloroplastic): enables, IDA PMID:9367960; enables, IDA PMID:10402459

pyruvate dehydrogenase (acetyl-transferring) activity (molecular function, GO:0004739)
- Q9ZQY0 (Pyruvate dehydrogenase E1 component subunit alpha): enables, IDA PMID:9952460
- Q9ZQY2 (Pyruvate dehydrogenase E1 component subunit beta): enables, IDA PMID:9952460

pyruvate dehydrogenase (acetyl-transferring) kinase activity (molecular function, GO:0004740)
- O82423: enables, IDA PMID:9756901
- O82424: enables, IDA PMID:9756901

pyruvate, phosphate dikinase activity (molecular function, GO:0050242)
- PPDK1 (Pyruvate, phosphate dikinase 1, chloroplastic): enables, EXP PMID:9038349; enables, EXP PMID:21414960; enables, EXP PMID:10683263

quinol-cytochrome-c reductase activity (molecular function, GO:0008121)
- P49727: enables, ISS; enables, IGI with UniProtKB:P08067 PMID:1961737

receptor serine/threonine kinase binding (molecular function, GO:0033612)
- ESR2C (CLAVATA3/ESR (CLE)-related protein ESR2-C): enables, ISS
- ESR3 (CLAVATA3/ESR (CLE)-related protein ESR3): enables, ISS
- ESR2B (CLAVATA3/ESR (CLE)-related protein 2-B): enables, ISS
- ESR1 (CLAVATA3/ESR (CLE)-related protein ESR1): enables, ISS
- ESR2 (CLAVATA3/ESR (CLE)-related protein ESR2): enables, ISS

ribosome binding (molecular function, GO:0043022)
- RPS8 (Small ribosomal subunit protein eS8): enables, RCA PMID:2828044
- rpl14 (Large ribosomal subunit protein uL14c): enables, RCA PMID:2828044

sequence-specific DNA binding (molecular function, GO:0043565)
- MYB69: enables, IDA PMID:35640133
- HMGIY2 (HMG-Y-related protein A): enables, IDA PMID:19781672
- EREB46: enables, IDA PMID:35696901
- GBF1: enables, IDA PMID:7846163
- MYB42: enables, IDA PMID:16941210
- MYB31: enables, IDA PMID:16941210

sesquiterpene synthase activity (molecular function, GO:0010334)
- TPS2: enables, IDA PMID:27662898

sesquithujene synthase activity (molecular function, GO:0102304)
- TPS5A: enables, EXP PMID:15075399; enables, EXP PMID:25940560; enables, EXP PMID:21607717

signaling receptor activity (molecular function, GO:0038023)
- ZmHK3a: enables, RCA PMID:15064375
- ZmHK1: enables, RCA PMID:15064375
- ZmHK2: enables, RCA PMID:15064375
- ZmHK3b: enables, RCA PMID:15064375

single-stranded DNA binding (molecular function, GO:0003697)
- PTAC12 (Protein PLASTID TRANSCRIPTIONALLY ACTIVE 12, chloroplastic): enables, IDA PMID:25599833

single-stranded RNA binding (molecular function, GO:0003727)
- PPR5 (Pentatricopeptide repeat-containing protein PPR5, chloroplastic): enables, IDA PMID:18669444
- RNC1: enables, IDA PMID:17693527
- PTAC12: enables, IDA PMID:25599833

single-stranded telomeric DNA binding (molecular function, GO:0043047)
- SMH5: enables, ISS
- SMH3: enables, ISS
- SMH6: enables, ISS
- SMH2: enables, ISS
- SMH4: enables, ISS
- SMH1: enables, IDA PMID:14576282

sodium ion binding (molecular function, GO:0031402)
- AMADH2: enables, ISS PMID:23408433
- AMADH1B: enables, ISS PMID:23408433
- AMADH1A: enables, IDA PMID:23408433

structural constituent of ribosome (molecular function, GO:0003735)
- RPP1A: enables, TAS PMID:9276949
- RPP2B: enables, TAS PMID:9276949
- RPP2A: enables, TAS PMID:9276949
- RPP3A: enables, TAS PMID:9276949
- RP-P0: enables, TAS PMID:9276949

sucrose-phosphate synthase activity (molecular function, GO:0046524)
- SPS (Sucrose-phosphate synthase): enables, EXP PMID:1840396

sulfite reductase (ferredoxin) activity (molecular function, GO:0050311)
- SIR: enables, IDA PMID:10506201; enables, ISS

superoxide dismutase activity (molecular function, GO:0004784)
- SODA.4: enables, IDA PMID:1516816

terpene synthase activity (molecular function, GO:0010333)
- TPS26: enables, IDA PMID:18218975
- CYP92C5: enables, IDA PMID:27662898
- TPS7: enables, IDA PMID:27421723
- TPS21 (Beta-selinene synthase): enables, IDA PMID:28931629
- AN1: enables, IDA PMID:16307364
- EDS (Eudesmanediol synthase): enables, IDA PMID:29570233
- TPS11: enables, IDA PMID:18524777
- CYP71Z16: enables, IDA PMID:29475898
- KSL4: enables, IDA PMID:29475898
- TPS23: enables, IDA PMID:28428873; enables, IDA PMID:18296628
- CPPS2: enables, IDA PMID:16307364; enables, IDA PMID:29475898
- CYP71Z18: enables, IDA PMID:26471326
- TPS6: enables, IDA PMID:18524777
- CYP92C6: enables, IDA PMID:27662898
- TPS1: enables, IDA PMID:12481088

thiaminase activity (molecular function, GO:0050334)
- TENA2 (Bifunctional TENA2 protein): enables, EXP PMID:25014715

thiamine pyrophosphate binding (molecular function, GO:0030976)
- Q9ZQY0: enables, RCA PMID:9952460

thiamine pyrophosphate transmembrane transporter activity (molecular function, GO:0090422)
- GRMZM2G118515 (Mitochondrial thiamine diphosphate carrier 1): enables, IDA PMID:22426856
- GRMZM2G124911 (Mitochondrial thiamine diphosphate carrier 2): enables, IDA PMID:22426856

thioredoxin-dependent peroxiredoxin activity (molecular function, GO:0140824)
- PER1: enables, ISS

thioredoxin-disulfide reductase (NADPH) activity (molecular function, GO:0004791)
- Q9ZR86: enables, IDA PMID:9808743

tocopherol cyclase activity (molecular function, GO:0009976)
- SXD1 (Tocopherol cyclase, chloroplastic): enables, EXP PMID:12913173

transcription cis-regulatory region binding (molecular function, GO:0000976)
- MYB69: enables, IDA PMID:35640133
- MNB1B (DNA-binding protein MNB1B): enables, IDA PMID:8340424
- MNB1A: enables, IDA PMID:8340424
- MYB42: enables, IDA PMID:16941210
- MYB31: enables, IDA PMID:16941210

transketolase activity (molecular function, GO:0004802)
- Q7SIC9: enables, IDA PMID:12913150

translation elongation factor activity (molecular function, GO:0003746)
- Q9FUZ6: enables, TAS PMID:11080589

translation initiation factor activity (molecular function, GO:0003743)
- C0PAV8: enables, ISS
- eIF4E1: enables, ISS

transmembrane histidine kinase cytokinin receptor activity (molecular function, GO:0009885)
- ZmHK3a: enables, IDA PMID:15064375
- ZmHK1: enables, IDA PMID:15064375
- ZmHK2: enables, IDA PMID:15064375

trehalose-phosphatase activity (molecular function, GO:0004805)
- RA3 (Trehalose 6-phosphate phosphatase RA3): enables, IDA PMID:16688177

ubiquitin-protein transferase activity (molecular function, GO:0004842)
- RFP1 (RING-type E3 ubiquitin transferase): enables, IDA PMID:22245611

voltage-gated monoatomic anion channel activity (molecular function, GO:0008308)
- POR1 (Outer plastidial membrane protein porin): enables, IDA PMID:16664537

water channel activity (molecular function, GO:0015250)
- PIP1-1: NOT enables, TAS PMID:11244102
- PIP2-7 (Aquaporin PIP2-7): enables, TAS PMID:11244102
- PIP1-6: NOT enables, TAS PMID:11244102
- PIP1-2: NOT enables, TAS PMID:11244102
- PIP1-3 (Aquaporin PIP1-3/PIP1-4): NOT enables, TAS PMID:11244102
- PIP2-1: enables, TAS PMID:11244102
- TIP1-2 (Aquaporin TIP1-2): enables, TAS PMID:11244102
- TIP1-1 (Aquaporin TIP1-1): enables, IDA PMID:9701570; enables, TAS PMID:11244102
- PIP2-5: enables, TAS PMID:11244102
- PIP2-6 (Aquaporin PIP2-6): enables, TAS PMID:11244102
- PIP2-2 (Aquaporin PIP2-2): enables, TAS PMID:11244102
- PIP1-5 (Aquaporin PIP1-5): NOT enables, TAS PMID:11244102
- PIP2-4 (Aquaporin PIP2-4): enables, TAS PMID:11244102
- PIP2-3 (Aquaporin PIP2-3): enables, TAS PMID:11244102

xylanase activity (molecular function, GO:0097599)
- GLU1: enables, IDA PMID:10099619

zinc ion binding (molecular function, GO:0008270)
- ABP4: enables, ISS
- ABP5: enables, ISS
- MNB1A: enables, IMP PMID:7567449
- P56521 (Probable histone deacetylase 19): enables, ISS PMID:32878973
- ABP1: enables, IDA PMID:12065401

ADP transport (biological process, GO:0015866)
- BT1 (Adenine nucleotide transporter BT1, chloroplastic/amyloplastic/mitochondrial): involved in, IDA PMID:17562699

Group II intron splicing (biological process, GO:0000373)
- RH3B (DEAD-box ATP-dependent RNA helicase 3B, chloroplastic): involved in, IMP PMID:22576849
- CFM3 (CRM-domain containing factor CFM3, chloroplastic/mitochondrial): involved in, IMP PMID:18799595
- PPR5: involved in, IDA PMID:18591259
- RH3A (DEAD-box ATP-dependent RNA helicase 3A, chloroplastic): involved in, ISS
- RNC1: involved in, IMP PMID:17693527

L-lysine biosynthetic process (biological process, GO:0009085)
- AKHSDH1: involved in, ISS
- AKHSDH2: involved in, ISS

L-methionine biosynthetic process (biological process, GO:0071265)
- AKHSDH1: involved in, ISS
- AKHSDH2: involved in, ISS

L-threonine biosynthetic process (biological process, GO:0009088)
- AKHSDH1: involved in, ISS
- AKHSDH2: involved in, ISS

Mo-molybdopterin cofactor biosynthetic process (biological process, GO:0006777)
- VP15: involved in, ISS

RNA splicing (biological process, GO:0008380)
- WTF1: involved in, IMP PMID:19251672
- MTERF4 (Transcription termination factor MTERF4, chloroplastic): involved in, IMP PMID:24500208

acetylcholine catabolic process (biological process, GO:0006581)
- ACHE (GDSL esterase/lipase ACHE): involved in, IDA PMID:15980188

aerobic respiration (biological process, GO:0009060)
- P49727: involved in, IGI with UniProtKB:P08067 PMID:1961737

amino sugar metabolic process (biological process, GO:0006040)
- CHIA: involved in, IDA PMID:1740436; involved in, IDA PMID:28328103; involved in, IDA PMID:24616181

amylopectin biosynthetic process (biological process, GO:0010021)
- SU1: involved in, IMP PMID:7773016; involved in, IMP PMID:9625695

attachment of mitotic spindle microtubules to kinetochore (biological process, GO:0051315)
- B4FGS2: involved in, ISS

auxin biosynthetic process (biological process, GO:0009851)
- AO1: involved in, IDA PMID:12226218
- AO2: involved in, ISS

auxin-activated signaling pathway (biological process, GO:0009734)
- B4FJG6: involved in, ISS
- B6UHV2: involved in, ISS
- B4FYV0: involved in, ISS

beta-caryophyllene biosynthetic process (biological process, GO:1901937)
- TPS23: involved in, IDA PMID:28428873

biological_process (biological process, GO:0008150)
- P82868: involved in, ND
- P82867: involved in, ND

calcium ion homeostasis (biological process, GO:0055074)
- CRH: involved in, TAS PMID:8522179

carbohydrate derivative metabolic process (biological process, GO:1901135)
- PYRR: involved in, IDA PMID:25431972

carbohydrate phosphorylation (biological process, GO:0046835)
- Q8L5G8: involved in, IDA PMID:11432937
- FRK2: involved in, IDA PMID:11432937

carotene biosynthetic process (biological process, GO:0016120)
- PDS1: involved in, ISS

carotenoid biosynthetic process (biological process, GO:0016117)
- PSY3: involved in, IDA PMID:18162592
- PSY2: involved in, IDA PMID:15247400

cell population proliferation (biological process, GO:0008283)
- GRF10: involved in, IMP PMID:24854713
- GIF1: involved in, IMP PMID:29437990

cell-cell signaling involved in cell fate commitment (biological process, GO:0045168)
- ESR2C: involved in, ISS
- ESR3: involved in, ISS
- ESR2B: involved in, ISS
- ESR1: involved in, ISS
- ESR2: involved in, ISS
